Organism: Homo sapiens
Source: Enrichr library PheWeb 2019
Set type: genes mapped to variants associated with a trait
Resource: http://pheweb.sph.umich.edu/

Genes (32):
- IMMP2L (inner mitochondrial membrane peptidase subunit 2)
- IFT43 (intraflagellar transport 43)
- CNGB3 (cyclic nucleotide gated channel subunit beta 3)
- KIRREL3 (kirre like nephrin family adhesion molecule 3)
- ANPEP (alanyl aminopeptidase, membrane)
- TERB2 (telomere repeat binding bouquet formation protein 2)
- CDH7 (cadherin 7)
- MRPS2 (mitochondrial ribosomal protein S2)
- ROBO2 (roundabout guidance receptor 2)
- SLITRK5 (SLIT and NTRK like family member 5)
- PAFAH2 (platelet activating factor acetylhydrolase 2)
- SLC10A2 (solute carrier family 10 member 2)
- AL078585.1
- SENP6 (SUMO specific peptidase 6)
- GRIK2 (glutamate ionotropic receptor kainate type subunit 2)
- KLHL6 (kelch like family member 6)
- PACRG (parkin coregulated)
- ZNF727 (zinc finger protein 727)
- PABPC5 (poly(A) binding protein cytoplasmic 5)
- SUMF1 (sulfatase modifying factor 1)
- DAB1 (DAB adaptor protein 1)
- GLIS3 (GLIS family zinc finger 3)
- AADACL4 (arylacetamide deacetylase like 4)
- FFAR2 (free fatty acid receptor 2)
- KLF6 (KLF transcription factor 6)
- TFAP2C (transcription factor AP-2 gamma)
- GPAM (glycerol-3-phosphate acyltransferase, mitochondrial)
- PTPRK (protein tyrosine phosphatase receptor type K)
- FILIP1 (filamin A interacting protein 1)
- MELK (maternal embryonic leucine zipper kinase)
- LCN1 (lipocalin 1)
- FERMT1 (FERM domain containing kindlin 1)

Gene set: Other symptoms involving urinary system
